# nuclear receptor activity

Organism: Danio rerio
Source: Gene Ontology annotations
Aspect: molecular function
Evidence codes: IBA biological aspect of ancestor; IDA direct assay; IEA electronic annotation; ISS sequence or structural similarity; NAS non-traceable author statement

A DNA-binding transcription factor activity regulated by binding to a ligand that modulates the transcription of specific gene sets transcribed by RNA polymerase II. Nuclear receptor ligands are usually lipid-based (such as a steroid hormone) and the binding of the ligand to its receptor often occurs in the cytosol, which leads to its translocation to the nucleus.

Genes annotated directly (15):
- nr1h3 (nuclear receptor subfamily 1, group H, member 3): enables, IDA PMID:18297735; IDA PMID:18395439; IEA; IBA
- nr5a2 (nuclear receptor subfamily 5, group A, member 2): enables, IEA; ISS
- rxrab (retinoid x receptor, alpha b): enables, IDA PMID:7565671; IDA (has input 9-cis-retinoic acid) PMID:7565671; ISS; IBA
- esr2b (estrogen receptor 2b): enables, IDA PMID:12021076; IDA (has input 17beta-estradiol) PMID:12021076; IDA PMID:25106122; IDA (has input 17beta-estradiol) PMID:25106122; 2 more
- thraa (thyroid hormone receptor alpha a): enables, IDA PMID:17583703; IDA (has input 3,3',5-triiodo-L-thyronine) PMID:17583703; IEA; IBA
- thrb (thyroid hormone receptor beta): enables, IEA; ISS; IBA
- rxrga (retinoid x receptor, gamma a): enables, IDA PMID:7565671; IDA (has input 9-cis-retinoic acid) PMID:7565671; IBA
- rxrbb (retinoid x receptor, beta b): enables, NAS PMID:7565671; IBA
- nr1i2 (nuclear receptor subfamily 1, group I, member 2): enables, IDA PMID:11981033; IDA PMID:15718292; IDA PMID:16197547; IDA PMID:17997857; 3 more
- raraa (retinoic acid receptor, alpha a): enables, IDA PMID:18929555; IEA; IBA
- vdra (vitamin D receptor a): enables, IDA PMID:17997857; IDA PMID:25279795; IDA (has input calcitriol) PMID:25279795; IEA; 2 more
- esr1 (estrogen receptor 1): enables, IDA PMID:12021076; IDA (has input 17beta-estradiol) PMID:12021076; IDA PMID:25106122; IDA (has input 17beta-estradiol) PMID:25106122; 1 more
- vdrb (vitamin D receptor b): enables, IDA PMID:25279795; IDA (has input calcitriol) PMID:25279795; IEA; IBA
- esr2a (estrogen receptor 2a): enables, IDA PMID:12021076; IDA (has input 17beta-estradiol) PMID:12021076; IDA PMID:25106122; IDA (has input 17beta-estradiol) PMID:25106122; 1 more
- rxrba (retinoid x receptor, beta a): enables, NAS PMID:7565671; IBA

Genes annotated directly: enables, IBA (13):
hnf4a nr2f5 nr6a1b nr6a1a nr1h5 nr2f6b nr2f1b rxraa nr2f1a hnf4g esrra esrrd rxrgb

Genes annotated directly: enables, IEA; IBA (11):
pparda, rargb, roraa, rorcb, nr1d1, pparaa, rarab, nr1d2a, nr1d4a, rorab, rarga

Genes annotated directly: enables, IEA (4):
nr4a1 nr4a3 rorc thrab

Further genes annotated to more specific terms (8):
- abhd2a (abhydrolase domain containing 2, acylglycerol lipase a)
- gper1 (G protein-coupled estrogen receptor 1)
- paqr7a (progestin and adipoQ receptor family member VII, a)
- abhd2b (abhydrolase domain containing 2, acylglycerol lipase b)
- paqr7b (progestin and adipoQ receptor family member VII, b)
- esrrb (estrogen related receptor beta)
- esrrgb (estrogen related receptor gamma b)
- esrrga (estrogen related receptor gamma a)

Identifier: GO:0004879
Synonyms: ligand-activated sequence-specific DNA binding RNA polymerase II transcription factor activity; RNA polymerase II transcription factor activity, ligand-activated sequence-specific DNA binding
Parent terms: is a DNA-binding transcription factor activity, RNA polymerase II-specific; is a signaling receptor activity; is a ligand-modulated transcription factor activity
Child terms with annotated genes: nuclear steroid receptor activity (20)
